Disease: FISCHER-ZIRNSAK PROGEROID SYNDROME
Species: Rattus norvegicus
Database: Rat Genome Database disease ontology annotations
Description: This disease is an autosomal recessive disorder characterized by congenital generalized lipodystrophy, progressive progeroid appearance, and congenital cataracts.
Identifier: DOID:9009324
Synonyms: FZPS
Parent terms: is a congenital generalized lipodystrophy; is a progeroid syndrome; is a cataract
Evidence codes: ISO sequence orthology

Genes annotated directly (1):
- Supt7l (SPT7 like, STAGA complex subunit gamma): ISO from ClinVar; ISO from OMIM
